Disease: Subcutaneous hemorrhage
Species: Homo sapiens
Database: DisGeNET, all sources
UMLS: C0854107
Class: Disease or Syndrome

Score 0.1 to 0.3 (13):
CBS, EPHB2, KRT5, KRT14, NOTCH3, PDGFB, PDGFRB, PLOD1, PTEN, SLC20A2, XPR1, SLC35A1, MYORG

Score below 0.1, mostly text-mined (3):
- AKT1 (AKT serine/threonine kinase 1)
- TLR4 (toll like receptor 4)
- VEGFA (vascular endothelial growth factor A)
